Organism: Danio rerio
Source: ZFIN single-gene phenotypes, by affected structure or process
Aspect: biological process

Genes whose perturbation gives this phenotype (3):
- apobec2a (apolipoprotein B mRNA editing enzyme catalytic subunit 2a): (decreased process quality) mi4Tg + MO1-apobec2a ZDB-PUB-120125-32; (decreased process quality) WT + MO1-apobec2a ZDB-PUB-120125-32
- ascl1a (achaete-scute family bHLH transcription factor 1a): (decreased process quality) mi26Tg + MO1-ascl1a ZDB-PUB-120125-32
- apobec2b (apolipoprotein B mRNA editing enzyme catalytic subunit 2b): (decreased process quality) WT + MO1-apobec2b ZDB-PUB-120125-32; (decreased process quality) mi4Tg + MO1-apobec2b ZDB-PUB-120125-32

Further genes annotated to more specific terms (1):
pho

Phenotype: sensory epithelium regeneration
The regrowth of a sensory epithelium following its loss or destruction.
Identifier: GO:0070654
Parent terms: is a epithelium regeneration
Child terms with annotated genes: mechanosensory epithelium regeneration (1)
